# regulation of receptor clustering

Organism: Homo sapiens
Source: Gene Ontology annotations
Aspect: biological process
Evidence codes: IMP mutant phenotype

Any process that modulates the frequency, rate or extent of receptor clustering.

Genes annotated directly (1):
- GSN (gelsolin): involved in, IMP (part of T cell; has input CD4; has input CXCR4; part of T cell; has input CD4) PMID:23575248

Further genes annotated to more specific terms (20):
ADAM22, CD81, DAG1, FZD9, GIT1, GRIPAP1, IQSEC2, LAMA1, LAMB1, LAMC1, LARGE1, LGI1, LRP4, MESD, MUSK, PPFIA1, SHISA6, SSH1, TNFAIP6, ZDHHC2

Identifier: GO:1903909
Parent terms: is a regulation of protein localization to membrane
Regulates: regulates receptor clustering
Child terms with annotated genes: regulation of glutamate receptor clustering (8); negative regulation of receptor clustering (2); positive regulation of receptor clustering (14); regulation of skeletal muscle acetylcholine-gated channel clustering (9)
